positive regulation of transforming growth factor beta receptor signaling pathway (GO:0030511)
Caenorhabditis elegans, WormEnrichr library Coexpression Predicted GO Biological Process 2018

Set type: genes predicted for the term from their co-expression with genes already linked to it

Genes (169):
acy-1, acy-3, aex-3, ags-3, alg-1, apl-1, apm-1, asd-2, atgp-1, avr-14, bicd-1, blmp-1, bug-1, C17H11.6, camt-1, cca-1, ccb-1, ceh-20, ceh-6, ceh-88, clip-1, cnnm-1, cpna-5, crtc-1, cst-1,
cwn-2, daf-16, daf-19, dat-1, dep-1, dhcr-7, dlk-1, dsh-1, dyc-1, eat-16, eff-1, efn-2, egl-15, egl-19, egl-30, egl-44, elt-3, elt-6, exc-5, exc-7, F11E6.8, F43B10.1, F47G4.4, fkh-9, flp-16,
fos-1, frm-2, frm-3, ftt-2, gar-3, gid-2, gldi-7, goa-1, ham-2, hda-4, hif-1, his-71, hlb-1, hlh-30, iff-2, ist-1, jmjd-3.1, jph-1, kal-1, kin-2, kin-20, kin-29, kin-36, klp-11, klu-1,
ksr-1, ldb-1, let-60, let-756, lin-1, lin-39, lrch-1, mab-31, madd-2, marc-4, mca-2, mec-2, mig-10, mig-15, nac-3, nhr-31, nhr-49, nhx-5, nlg-1, nsy-4, obr-3, pha-4, plc-1, plx-2, pptr-1,
pros-1, pry-1, ptb-1, ptp-3, ras-1, rcan-1, rei-2, rfip-1, rgl-1, rgs-1, rhgf-2, ric-3, rpl-11.2, rtkn-1, sad-1, saeg-1, sdn-1, sdpn-1, sem-4, set-30, shn-1, smp-1, snf-1, snf-11, sng-1,
snt-1, snt-4, soc-2, sol-1, sup-12, sup-37, svh-5, syd-1, syd-2, sym-2, tag-180, tag-196, tag-343, tni-1, tni-4, tnt-3, toca-1, tpa-1, tsp-15, ttx-1, twk-18, uig-1, unc-10, unc-103, unc-115,
unc-129, unc-13, unc-36, unc-41, unc-43, unc-47, unc-6, unc-73, unc-80, unc-83, unc-86, unc-9, unc-96, vab-3, vab-9, Y67D8C.9, zag-1, zak-1, ZC190.4
